Organism: Drosophila melanogaster
Source: FlyBase gene groups

Voltage-gated potassium channel subunits (KV) (13):
- Shaw (Shaker cognate w)
- Elk (Eag-like K[+] channel)
- SLO2 (slowpoke 2)
- Ih (I[[h]] channel)
- Hk (Hyperkinetic)
- Shawl (Shaw-like)
- KCNQ (KCNQ potassium channel)
- sei (seizure)
- Shab (Shaker cognate b)
- Sh (Shaker)
- slo (slowpoke)
- eag (ether a go-go)
- Shal (Shaker cognate l)

Voltage-gated chloride channel subunits (CL-VG) (3):
- ClC-a (Chloride channel-a)
- GPHR (Golgi pH Regulator)
- subdued (subdued)

Voltage-gated sodium channel subunits (NAV) (6):
Teh4, Teh1, Teh3, para, Teh2, tipE

Sodium channel-like cation channel subunits (SC) (1):
- NaCP60E (Na channel protein 60E)

Mitochondrial porins (VDAC) (4):
- CG17139 (uncharacterized protein)
- porin (porin)
- Porin2 (Porin2)
- CG17140 (uncharacterized protein)

Voltage-gated calcium channel subunits (CACN-SU) (8):
- Ca-alpha1D (Ca[2+]-channel protein alpha[[1]] subunit D)
- Ca-alpha1T (Ca[2+]-channel protein alpha[[1]] subunit T)
- Ca-beta (Ca2+-channel-protein-beta-subunit)
- Ca-Ma2d (Ca[2+] channel Muscle-specific alpha2/delta subunit)
- cac (cacophony)
- CG16868 (uncharacterized protein)
- stj (straightjacket)
- stol (stolid)

Gene group: Voltage-gated ion channel subunits (VGIC)
Identifier: FBgg0001880
Parent terms: subgroup of Ion channels by gating mechanism (GIC)
Child terms with annotated genes: Voltage-gated potassium channel subunits (KV) (13); Voltage-gated chloride channel subunits (CL-VG) (3); Voltage-gated sodium channel subunits (NAV) (6); Sodium channel-like cation channel subunits (SC) (1); Mitochondrial porins (VDAC) (4); Voltage-gated calcium channel subunits (CACN-SU) (8)
